Organism: Drosophila melanogaster
Source: FlyBase gene groups

Scyl pseudokinases (SCYL) (4):
- bma (black match)
- CG1344 (uncharacterized protein)
- CG1951 (uncharacterized protein)
- yata (yata)

Pseudo-pyruvate kinases (PSPYK) (5):
CG11249, CG12229, CG2964, CG7069, CG7362

Unclassified pseudokinases (PSEUK-U) (17):
Wsck, CG8726, Hex-t1, CG4041, Nipped-A, Madm, Stlk, trbl, Sps1, CG5828, CG7335, Sdr, Obsc, CG12289, Ilk, aln, PAN3

Receptor related to tyrosine kinase (RYK) (3):
- dnt (doughnut on 2)
- drl (derailed)
- Drl-2 (Derailed 2)

Pseudo-glycerol kinase (PGK) (3):
- CG1271 (uncharacterized protein)
- mri (mrityu)
- CG8298 (uncharacterized protein)

Receptor guanylate cyclases (RGC) (8):
- CG10738 (uncharacterized protein)
- CG31183 (uncharacterized protein)
- CG3216 (uncharacterized protein)
- CG33958 (uncharacterized protein)
- CG34357 (uncharacterized protein)
- CG42637 (uncharacterized protein)
- Gyc32E (Guanylyl cyclase at 32E)
- Gyc76C (Guanylyl cyclase at 76C)

Gene group: Pseudokinases (PSEUK)
Identifier: FBgg0000223
Parent terms: subgroup of Pseudoenzymes (PSENZ)
Child terms with annotated genes: Scyl pseudokinases (SCYL) (4); Pseudo-pyruvate kinases (PSPYK) (5); Unclassified pseudokinases (PSEUK-U) (17); Receptor related to tyrosine kinase (RYK) (3); Pseudo-glycerol kinase (PGK) (3); Receptor guanylate cyclases (RGC) (8)
